Compound: GSK683699
Species: Homo sapiens
Database: DGIdb

Targets (9):
- SLC6A11 (solute carrier family 6 member 11): TTD
- GABRA5 (gamma-aminobutyric acid type A receptor subunit alpha5): TTD
- SLC6A1 (solute carrier family 6 member 1): TTD
- GABRG2 (gamma-aminobutyric acid type A receptor subunit gamma2): TTD
- GABRB2 (gamma-aminobutyric acid type A receptor subunit beta2): TTD
- GABRA3 (gamma-aminobutyric acid type A receptor subunit alpha3): TTD
- GABRA1 (gamma-aminobutyric acid type A receptor subunit alpha1): TTD
- ITGA4 (integrin subunit alpha 4): TTD
- GABRA2 (gamma-aminobutyric acid type A receptor subunit alpha2): TTD
